Organism: Homo sapiens
Source: miEAA, GO Annotations indirect mature

microRNAs (174):
hsa-let-7a-3p, hsa-let-7b-3p, hsa-let-7f-1-3p, hsa-let-7f-2-3p, hsa-let-7g-5p, hsa-miR-106a-3p, hsa-miR-106a-5p, hsa-miR-106b-5p, hsa-miR-1185-1-3p, hsa-miR-1185-2-3p, hsa-miR-1228-3p, hsa-miR-1245a, hsa-miR-125a-5p, hsa-miR-125b-5p, hsa-miR-1260b, hsa-miR-1266-3p, hsa-miR-1267, hsa-miR-1271-3p, hsa-miR-128-3p, hsa-miR-130a-3p, hsa-miR-130b-3p, hsa-miR-132-3p, hsa-miR-1324, hsa-miR-144-3p, hsa-miR-144-5p,
hsa-miR-145-5p, hsa-miR-1468-3p, hsa-miR-146a-5p, hsa-miR-148a-3p, hsa-miR-154-5p, hsa-miR-155-5p, hsa-miR-15b-5p, hsa-miR-17-5p, hsa-miR-181a-5p, hsa-miR-182-5p, hsa-miR-183-5p, hsa-miR-186-5p, hsa-miR-188-5p, hsa-miR-18a-5p, hsa-miR-18b-5p, hsa-miR-192-3p, hsa-miR-196a-3p, hsa-miR-199a-5p, hsa-miR-19a-3p, hsa-miR-19b-3p, hsa-miR-200a-3p, hsa-miR-200b-3p, hsa-miR-203a-3p, hsa-miR-204-5p, hsa-miR-205-5p,
hsa-miR-206, hsa-miR-20a-5p, hsa-miR-20b-5p, hsa-miR-2115-3p, hsa-miR-212-3p, hsa-miR-224-5p, hsa-miR-2276-5p, hsa-miR-26a-5p, hsa-miR-27a-3p, hsa-miR-27b-3p, hsa-miR-300, hsa-miR-301a-3p, hsa-miR-301b-3p, hsa-miR-302a-5p, hsa-miR-31-5p, hsa-miR-3173-5p, hsa-miR-323a-3p, hsa-miR-324-5p, hsa-miR-329-3p, hsa-miR-34a-3p, hsa-miR-34a-5p, hsa-miR-34c-5p, hsa-miR-361-3p, hsa-miR-361-5p, hsa-miR-3613-3p,
hsa-miR-3616-5p, hsa-miR-362-3p, hsa-miR-3661, hsa-miR-3666, hsa-miR-370-3p, hsa-miR-371a-5p, hsa-miR-371b-5p, hsa-miR-372-5p, hsa-miR-373-5p, hsa-miR-374a-3p, hsa-miR-381-3p, hsa-miR-421, hsa-miR-425-5p, hsa-miR-4295, hsa-miR-4469, hsa-miR-449a, hsa-miR-449b-5p, hsa-miR-4502, hsa-miR-452-5p, hsa-miR-4528, hsa-miR-454-3p, hsa-miR-4666a-3p, hsa-miR-4668-5p, hsa-miR-4757-5p, hsa-miR-4763-5p,
hsa-miR-4783-5p, hsa-miR-4789-5p, hsa-miR-4795-5p, hsa-miR-4799-5p, hsa-miR-483-3p, hsa-miR-484, hsa-miR-486-5p, hsa-miR-495-5p, hsa-miR-503-3p, hsa-miR-503-5p, hsa-miR-505-3p, hsa-miR-5089-3p, hsa-miR-513a-5p, hsa-miR-519a-3p, hsa-miR-519b-3p, hsa-miR-519c-3p, hsa-miR-519d-3p, hsa-miR-526b-3p, hsa-miR-548aj-5p, hsa-miR-548au-3p, hsa-miR-548av-3p, hsa-miR-548aw, hsa-miR-548az-5p, hsa-miR-548c-3p, hsa-miR-548f-5p,
hsa-miR-548g-3p, hsa-miR-548g-5p, hsa-miR-548t-5p, hsa-miR-548x-5p, hsa-miR-550a-3-5p, hsa-miR-550a-5p, hsa-miR-551b-5p, hsa-miR-5582-3p, hsa-miR-5680, hsa-miR-5701, hsa-miR-5702, hsa-miR-573, hsa-miR-574-3p, hsa-miR-574-5p, hsa-miR-6072, hsa-miR-616-3p, hsa-miR-616-5p, hsa-miR-624-3p, hsa-miR-631, hsa-miR-642a-5p, hsa-miR-6501-5p, hsa-miR-652-3p, hsa-miR-670-3p, hsa-miR-6715a-3p, hsa-miR-6715b-3p,
hsa-miR-6731-3p, hsa-miR-6744-3p, hsa-miR-6779-3p, hsa-miR-6799-3p, hsa-miR-6802-3p, hsa-miR-6867-5p, hsa-miR-6891-3p, hsa-miR-6892-3p, hsa-miR-6893-3p, hsa-miR-6894-3p, hsa-miR-7108-3p, hsa-miR-7152-5p, hsa-miR-8062, hsa-miR-8076, hsa-miR-8079, hsa-miR-8485, hsa-miR-888-5p, hsa-miR-92a-3p, hsa-miR-93-3p, hsa-miR-93-5p, hsa-miR-933, hsa-miR-937-5p, hsa-miR-944, hsa-miR-98-3p

microRNA set: activin responsive factor complex (GO:0032444)
